SACS
Homo sapiens, Harmonizome dataset Pathway Commons Protein-Protein Interactions

sacsin molecular chaperone. This gene encodes the sacsin protein, which includes a UbL domain at the N-terminus, a DnaJ domain, and a HEPN domain at the C-terminus. The gene is highly expressed in the central nervous system, also found in skin, skeletal muscles and at low levels in the pancreas. This gene includes a very large exon spanning more than 12.8 kb. Mutations in this gene result in autosomal recessive spastic ataxia of Charlevoix-Saguenay (ARSACS), a neurodegenerative disorder characterized by early-onset cerebellar ataxia with spasticity and peripheral neuropathy. The authors of a publication on the effects of siRNA-mediated sacsin knockdown concluded that sacsin protects against mutant ataxin-1 and suggest that "the large multi-domain sacsin protein is able to recruit Hsp70 chaperone action and has the potential to regulate the effects of other ataxia proteins" (Parfitt et al., PubMed: 19208651). A pseudogene associated with this gene is located on chromosome 11. Alternative splicing of this gene results in multiple transcript variants. [provided by RefSeq, May 2013] (NCBI Entrez Gene Database, 26278)

Link: http://www.ncbi.nlm.nih.gov/gene/26278
Set type: interacting protein
Association: protein-protein associations from low-throughput or high-throughput protein-protein interaction data
Measurement: association by data aggregation

Genes (592):
KLF10, MAP1A, MIA2, CTR9, HNRNPC, RPP30, FERMT3, IMMT, H2AC4, GABBR1, HOXB5, POLG, RPSA, RFX7, DYNLL2, GPR158, PRSS3, GFPT1, UQCRFS1, THRAP3, KRT13, AP4E1, SNRPD2, CALD1, CAVIN3,
SNRPF, ADGRV1, SYNE1, USP10, WIPF1, TNFRSF18, HNRNPH1, SNX19, SUGP2, H2BC14, NCOR2, KRT6B, PFDN2, SHANK2, NRDC, GARIN5B, RPRD2, DICER1, TNR, MFHAS1, MAGOH, PLAG1, ACTC1, RBM10, PICK1,
SMYD4, ACTN4, OGT, RBFOX2, IL16, CCNT1, BPTF, ZC3H7B, DCD, KALRN, HNRNPK, DUSP15, ZBTB40, TENM2, PRPF3, RAD50, LIMS1, ZNF541, IQGAP3, TCF20, H1-1, OBSCN, CACNA1G, SGO2, DIP2B,
RBFA, CNOT1, CNOT11, NONO, ZNF232, MAP7D1, GCN1, UBE3A, PHF5A, CTNNB1, CNOT4, XPC, DENND3, CFB, TMEM33, PPBP, APOC3, ZNF106, SMC6, RPL13A, CSMD2, PCMTD2, IGKC, LAT, PDLIM4,
NCOA3, SEC11C, ARID5B, EP400, MAGEB10, CFD, CTNNA1, ABCB1, POLR3A, KMT2A, SPATA31A7, BACH1, DMD, CDC26, SAMD9L, ADNP, GSK3B, FGA, SBNO2, RANBP2, DGKG, GABRR1, PLS3, HSP90AB1, BUB1,
APOA1, AGK, SHE, TSC22D4, CSNK1D, TMPRSS11A, UPF1, IQCB1, PALD1, TRRAP, BAHCC1, HOXA10, PALB2, HSPA1B, RAG1, HLTF, AMPD3, PPA2, PDE4B, RBM4, TTN, ERBIN, ATP5F1C, TLN2, ZNF703,
HSP90AA1, MRTFA, ATP5PO, FN1, SLC1A5, GRAP2, ACACB, YAF2, DERL1, UBA1, WDFY3, ARHGEF2, KIF20B, SEC24C, SMARCA5, DDX47, LRP1B, NOMO2, ITGA2, LGALS1, RUNX1, SLA2, TNS2, CSNK1E, DNAH8,
CDK17, ANLN, KCNG3, CFAP91, CEP55, CEP170, KARS1, PUM1, ALB, TUBA1C, CLSTN1, RPL26L1, PSMD2, DIRAS2, TRIM33, CSF1, FOXC2, TPP1, YWHAH, F7, NAV3, SCN5A, GOLGA4, BBS9, ABRA,
ATM, NFIL3, PDS5B, USP36, HCFC2, TSC22D1, RPL12, SACK1D, FAF2, SNRPA, ZNF676, DENND6B, SAFB, MIDEAS, PEG3, PLA2G4A, PTBP2, CHAF1B, XKRX, XRCC6, TRABD2A, SH3RF1, QPCTL, CENPE, TEX2,
NUP98, BRWD1, VCP, PLEC, BICRA, MYL4, PCDH1, FZD10, NAIP, ETV6, KLHL40, AHNAK2, EHHADH, ABCA1, MYO18A, CRB1, RPL3, DACT1, GTF3C4, MATR3, PSMA3, KRT9, EXOSC1, PPIH, HNRNPUL1,
SUPT16H, FRMD6, XRCC5, MTRF1, UNC45A, KANK2, CNTN5, SRRM1, XYLT1, CBFB, PPIP5K2, TENT4A, HERC1, ZBTB18, KIAA0232, PSMC1, LUZP1, MAGI1, ST6GALNAC6, TUBB3, SDHA, PGD, VIPAS39, CDV3, APOC1,
IL1B, KRT1, SORBS3, FRMPD4, SACK1H, MAP3K7, LGALS7B, XIRP1, HSPA5, SF3B1, ARID4B, MRPL14, FLNC, HNRNPA3, CYP2U1, LCN12, MYL12A, HK1, HBA2, RALY, HSPB1, GIPC1, KRT10, MRGBP, CTBP1,
SLC25A10, DDX51, PCBP2, POP4, PRRC2A, RUNX2, HPX, VPS33B, KRT14, MCF2L2, RBM39, PML, AHNAK, ERP44, PPP1CA, DPM1, NCOR1, EEF1A1, KIF12, FYTTD1, TRAPPC11, C4A, TARDBP, PPP2R3B, F2,
GEMIN5, LRRFIP2, OR8D2, SERPINH1, FRG1, DIAPH3, AJAP1, BANF1, ITIH1, ENKD1, KRT5, CCM2L, ADRA1B, OR3A2, PRKAR1B, STIP1, MYLK3, GFAP, TMTC2, ZNF292, FLII, HIRA, EIF4G2, ZMAT5, PTBP1,
CLCA2, PCM1, KIAA0319, CEP44, SPAST, CDCP1, LOX, ZNF740, MIB1, TTR, CAMSAP3, PLEKHH1, SUCLG1, CACNA1I, ETV3, ELFN1, CAMTA1, NRF1, PCED1B, RPLP0, LDB3, SCAF1, UBTF, PITX2, ST13,
DHX9, PUF60, H1-3, RRP1B, PLOD2, MYBBP1A, SLC9A8, ELAVL1, RALGAPA1, NPHS1, HNRNPAB, CELF1, HSD17B4, PHC3, A2M, NPTX2, TPH1, MATN4, RESF1, AHSG, TBL2, KRT6A, S1PR5, FAM110B, LBX2,
TIAM1, TUFM, OR2T6, MCTP2, CST3, HNRNPR, RPS21, RAB11FIP5, SUCLG2, LAGE3, SMTN, MYH2, PIMREG, PHF6, OPHN1, TRPM1, FAM117B, SYNCRIP, AIMP2, RBMS1, MAP3K5, CCT8, SNRNP48, MYO1D, ZFHX3,
ATP5F1A, ZC3H18, PDZRN4, LARS1, MAX, ZNF354B, SF3B2, NLRC4, CDC14A, OTUD4, ARFGAP1, CARM1, UPF2, KCNMA1, ZNF586, PREX2, TRIM21, PHF20, SLC25A13, HNRNPL, MAST4, ATP6V1D, CHKB, RNPC3, PRG4,
APOA4, CKAP4, AGPAT1, APOC2, FASTKD1, TUBB6, INSM1, H3-3A, ABCA9, RANBP3, CFL1, TUBA4A, USP48, FLNA, CPSF6, PRR11, CPSF2, ITGAL, MUC5AC, TTPAL, ADAMTS20, CDC42EP1, SQOR, IGF2BP2, RPS2,
CLEC11A, CROT, CENPV, APOA2, GRIA4, FANCM, ARG1, RPS16, DDB1, ACACA, H1-4, SERPING1, UBC, TDG, SH3BP5, PF4V1, ZZEF1, FUS, RBM14, MYC, CABLES1, BRD10, APC, RLF, MUC3A,
KRT16, ETF1, ALPK3, GSN, TXN, DDX24, FOSL2, CCDC77, CAMSAP2, MCM4, AP4B1, PDCD7, DYNLRB1, CAD, ZBTB4, PADI2, OBSL1, ERI2, UBA52, UACA, EXOC6, CDK5RAP2, APOE, RPS27L, NOL8,
SF3A1, TRAP1, EPC1, SPATA31H1, PLA2G4F, CFH, TNPO1, TAF15, H2AZ1, MAP2, IGHG1, RRM1, POLR1H, ITGB5, SETX, HNRNPCL1, CELF2, PKM, RIMS2, HP, GJC2, CSNK1A1, NARF, DHX58, QTRT2,
PRSS3P2, TP63, DYNC1LI1, SDF4, JARID2, CLASP2, TMEM131L, NPC1L1, SIPA1L3, RB1CC1, AIFM2, RRP36, AXIN1, HNRNPF, DNAJB12, CALCOCO2, MAP3K1, IGDCC4, FASN, HADHB, KLK3, RYR2, TAF2, TEX15, JUN,
CROCC, CYBA, FZR1, NPR1, CDC45, PTBP3, TRAK1, MED12L, AP1M1, MSH6, HMMR, RPL24, ARHGEF17, PDHA2, KRT6C, SCN3A, AGA
